PD181879
Homo sapiens, Probes & Drugs

Targets (5):
- CA1 (carbonic anhydrase 1): biochemical pActivity 5.25
- CA12 (carbonic anhydrase 12): biochemical pActivity 8.05
- CA14 (carbonic anhydrase 14): biochemical pActivity 7.02
- CA2 (carbonic anhydrase 2): biochemical pActivity 7.06
- CA9 (carbonic anhydrase 9): biochemical pActivity 7.8
